Organism: Homo sapiens
Source: Harmonizome dataset Allen Brain Atlas Prenatal Human Brain Tissue Gene Expression Profiles
Set type: tissue
Association: gene-tissue associations by differential expression of gene across tissues
Measurement: gene expression by microarray

High expression (1187):
ARHGAP32, DEGS2, TEKT5, AKAP1, IRF6, HEY1, DHH, SLC38A10, TGFA, UBE4A, AP1M2, ESR2, PNMA2, HLA-DQB2, OR10H1, TENM3, GNE, CLIP1, HAPLN2, VARS2, STX3, DCBLD1, TACSTD2, CARD10, MAP2,
STX17, CLEC1B, SATB1, LEMD3, BCL2L1, ZNF517, ARPC5L, CELF6, IFFO2, NT5DC3, ATP12A, KRTCAP3, MVB12B, F11R, MYRIP, ERBB3, ACVR2A, RIPPLY3, LOC727983, CAPN12, OXTR, PHF3, AOC2, DUOX2, LDOC1,
RPL13P5, GEMIN5, KDF1, DGCR5, SYT13, CCDC122, DUSP9, EPPK1, PBRM1, ZNF165, SMAP1, MAGEC3, CCDC186, PAH, SLITRK2, LOC100287704, CAMK2D, C5orf22, AMMECR1L, AARD, PTPRD, PRM1, IRF1, GDF9, MAP7D2,
TENM1, TCF20, DYRK3, ZYG11A, BDKRB1, KLHL9, OR10R2, MRPL42P5, RIPK4, HNF1B, PLPPR4, HOOK1, EXOC3-AS1, TAFA2, GREM2, SCIN, ACOT4, EFR3B, HMGN3-AS1, NAA38, CYTH1, CAMK4, IZUMO2, PAQR3, PPIP5K2,
FBXL22, PDHA1, HLA-DQB1, SPTLC3, STXBP2, NCKAP5, ZBED2, NPVF, PRR23A, ATP1B1, CCL28, SELENOO, ENOX1, AREL1, ZNF624, UCN, VCX, SH2D3A, PSD4, IAH1, VCX2, OR10P1, DLEU7, LRRTM1, ZNF667,
NANOGNB, WNT5B, CMTM4, COL24A1, ZGLP1, TMEM35A, OR2M3, CSTF3, MTCL3, DSC3, ASH1L, YEATS2, ZNF507, INSR, PRDM10-DT, NRG3, SMR3B, FBXL18, LOC100287728, SLC25A46, SETD3, HSPB9, RBMXL3, PER1, TAF1L,
ALDH1L2, SPMIP4, KLF5, XXYLT1, ZFP69B, RUNDC1, ATP2C2, CYP4B1, XKR4, TUB, TRAK1, MEAK7, RAB11B, IDS, HEPACAM2, MYH1, NALCN, WIF1, MYO5A, DUBR, SLCO1B1, PSMG3-AS1, GLYR1, PRM3, DPYD,
ANKRD19P, LHFPL6, FAM153A, PTGIS, ZBTB34, VPS13A, CHIA, TINAG, SLC35A3, DNHD1, ABITRAM, CNBD2, SPON2, LCOR, SH2D1A, SLC25A16, TSR1, B3GAT2, LOC644189, COL6A5, IFT70B, AOX1, OR52B6, FAM13C, CDC42SE2,
HOXB13, PROKR2, CPS1, NAA25, MFSD6, SLC29A3, OVCH1, SLX4IP, DHX34, FAM226A, SLCO1B7, OR14I1, TBX22, SLC39A7, SAE1, TAF13, DNM1L, ZKSCAN1, FURIN, PYDC1, SLC4A5, MTMR1, LOC171391, FLJ30679, BATF3,
C14orf132, KLHDC4, SPATA3, ECE2, MCCC1, NRDC, PEDS1, ZNF512B, LRRK1, NDFIP2, TEDC1, PDCD11, ZWILCH, ASIP, FOXO1, URB1, TMEM200A, VWC2L, MCF2L2, KCNJ4, CCDC166, FLJ33534, LINC-PINT, EXO5, FLJ11292,
WEE2-AS1, CEP19, MEOX1, CHODL, ARHGAP21, TRPS1, CYLC2, WAC-AS1, LSMEM2, BTN2A1, ZNF554, KLHL36, KDM5C, NMNAT2, ESRP1, ERMARD, RUBCN, FAM20A, THBS3, SLC35G1, KNOP1, VAV1, KCNH7, PIGW, GRPEL1,
AADAC, TRIB2, ALKAL2, DYNC1H1, SPTBN1, SYT14, POLR3B, ZNF346, LOC399900, TLR5, PRDM10, PIM2, CYP4F35P, B3GALNT1, INTS13, EPB41, OR8U3, NEK10, ERVMER34-1, QSOX1, ZDHHC12, SNTG2, PDILT, CARD14, EDEM3,
FHIP2A, TNRC6C, EXTL1, HIPK3, TARS1, SDAD1, RBM25, CHORDC1, PTPRG, ZNF781, FAM153B, PCDHA1, C5orf24, ANKRD6, TMEM65, OR4P4, SS18L1, RUFY3, ELK4, TENT5B, ARID5B, ZNF318, RPS6KA2, FOXD4L3, EXOC3L1,
AGL, ADCY8, NPFFR2, SPATA31C1, SND1, PLXND1, FYTTD1, TBC1D23, FLJ21408, ELOVL3, MANEAL, RPLP0, IL1RAPL2, KLHL31, ABLIM1, DGAT2, C4orf36, TSTD1, WBP11P1, SCAMP1, LINC00574, CCZ1B, RNF111, AREG, CAPZA3,
BACE1, AFG3L1P, SCN5A, TNNI1, AP3B2, DTNB, PM20D1, ANKFY1, PLEKHA3, WDR12, LRRC3, SPDYE2B, PLEKHM3, GPR62, SALL4, RABEP1, ERCC5, PCDH8, OR4K2, LETM1, CLEC4G, BDKRB2, CTNNA2, CFD, EXTL2,
CELF5, RADIL, AKAP13, PPP2R2A, LACTBL1, YTHDC2, C2orf81, TMTC1, MST1, CT47A3, HLA-DRB1, CRISP2, SCAMP1-AS1, C15orf61, ZNF436, LINC00207, PXT1, LACC1, SMOC2, IGF2BP2, ZC3H7B, DYRK1A, TFCP2L1, FLJ38668, HMGB3,
BAGE3, LCE3B, WDPCP, PRKRIP1, HLA-DRB4, GPR158, GRIN2B, MTMR4, KIF3B, ARG2, TNFSF11, RSPRY1, ALMS1P1, NOL8, KIAA0408, SYDE2, RAD50, WASF3, PTPRN, FA2H, ZBTB43, RAB22A, ACADL, SRFBP1, TOP3A,
RAD21, SPRING1, VPS18, FAM184B, LRBA, ADAMTS7P3, CDHR3, BTNL8, DCAF4, HLA-DRB5, DICER1, CLCN3, ACSL4, CFAP92, IL38, UGT2A3, NSG2, PPP2R5E, PNPLA8, FAM228A, RAB39B, FOXA3, RSPH10B, CWC22, LINC01590,
TMEM132E, ZBTB38, RAB2A, ZRANB3, CLIC3, STK31, GRM5, SAMD3, LOC100288911, FAT4, CDK20, SLC35E1, SLC22A16, ACOXL, DBH, NPC1L1, ABRAXAS2, FAN1, TNFSF15, CAMTA2, MST1P2, LAMC2, CCNL2, DOCK4, ZNF75D,
LRTM2, TRIM71, SAFB2, PMS2P10, GDAP1, CLDN8, MAPK11, VSIG8, OR8D1, LOX, ZNF185, CLPTM1L, CTAGE10P, CLPB, PAPSS1, ZNF215, CD55, HECW1, CDK5R1, CSNK1G1, ERC1, FFAR3, METTL2B, CHRNA3, CDS1,
ZSCAN20, PPARGC1A, AMPH, SERPINC1, TTLL13, CDIPTOSP, GOLGA8A, TK2, BCL9, GGT7, RNF41, LRFN3, CNOT6L, HS6ST3, APLF, B3GALT1, EIF2AK2, KRT80, PLAC8L1, DDX17, ATP6V0E2-AS1, MGC34800, DMRT1, MSANTD4, SPATA12,
SEPTIN7P9, SLC25A29, ZDBF2, APOL5, CDH12, KLK6, TFAP2D, KCTD9, CCNO, TIPRL, MUL1, DEPP1, NCCRP1, SLC36A2, FBXO4, ANK3, EXT2, OR13C8, KRT15, LHX3, JAKMIP2, ATG2A, HCG26, CSNK1G3, KRT24,
NAV1, CCDC13, GRHL3, MTPN, BIVM, STYK1, VIPR2, GNPTAB, ARPC3, SLC35E4, RANGAP1, EPOP, DCAF11, UNKL, FBXO38, NORAD, DCAF12L1, HS3ST1, THRA, NRP2, FGF5, NPY6RP, PEX5L, SHANK1, HES2,
SLC35F6, SMCHD1, ZNF347, DCAF13P3, LOC391322, CDC40, BCR, TBC1D31, C19orf47, PIGG, SLC35E3, KIRREL3-AS3, LINC01249, TPR, PAGE2B, MAN1A2, ZC3H11D, MYH10, IL1RAPL1, ZC3H7A, CFAP263, CDC42BPB, POM121B, FGF16, CSMD2,
EMILIN2, PAPOLG, ABCC5, VILL, CPLANE1, CLUL1, NTNG1, UCHL1, CRIM1, CCDC91, CLBA1, FAM135A, ZBTB5, ATOH7, GJD3, DNAAF5, SLC16A2, ORC5, CCT8, KRT25, CLTC, VN1R10P, DENND6A, CHST8, PRKAB2,
ZNF490, SYK, CLDN17, ZNF271P, CAMK2N1, PRR16, LOC90784, PDE10A, CCDC87, GDPD1, CHSY3, TMEM139, GFOD2, LOC728100, NEFM, SH3BP4, SIKE1, SCRN3, LYPD8, KIF5C, SERPINE3, SEPHS1P1, LOC441228, EZHIP, ALPL,
OSBPL8, EPHA1, GK2, MOBP, TC2N, MRAS, POLR2F, CP, GABRG2, GPR82, DLGAP2, ZNF497, ATP9A, CLSPN, CEMP1, SLC5A1, RAD9B, WNK3, C3orf52, SLIT3, MS4A2, HS6ST1, KLHDC10, PCDHA5, HLA-DRB3,
ENTPD4, HIGD1C, CFAP20DC, GBA3, ACTL8, ZBTB35, RHOBTB2, GPATCH11, IFRD1, POTEI, CLRN2, AIFM1, YWHAZ, RAB10, NDUFC2, G3BP2, ENTPD3, VIRMA, UAP1L1, FCSK, LOC100240734, MACF1, PBDC1, C12orf43, TMEM125,
TBC1D32, OR2AG1, PGBD3, SPTBN4, LINC00475, TMTC4, CCDC144NL, SEMA6A, TMEM260, LCTL, CHP1, AP4B1, DSTYK, ADRB3, NLK, CLCN4, TRAPPC5, CENPBD2P, TENM2, MBP, ATXN7L3, NIT2, MCTS1, MEIOB, RAB14,
DCLK1, DISP3, EYS, AKIRIN1, MME, SULT4A1, COL9A2, ADAD1, WDR47, SEMA3D, ZBED1, GRIA2, UBE2K, PLEKHA8, SPANXN2, PTGER4, DUSP5P1, TRIM60, VMO1, HSH2D, BGN, NAA11, JMY, ANKRD20A5P, BRICD5,
CYP1A1, ERF, PDZD8, FGF23, TTC19, PLA2G12A, TMEM250, DGKD, EIF5A, ICA1, FTCD, CALHM3, RTP3, KRT6C, MRPL40, OGFOD1, RASAL3, RAB11FIP5, LINC02880, CCL8, PDE4DIP, CCDC85B, SEPTIN7P2, TRIB3, FNDC11,
COL17A1, CATSPERQ, CTAGE6, LOC399815, ILF3-DT, SDR42E1, POLRMT, GOLGA8EP, THBS4, ANKRD31, AMY1B, DKC1, SLITRK4, IL22RA1, CHM, PLEKHN1, CLEC16A, CHD3, HSDL1, CHRND, MYSM1, MTNAP1, HCG4, LIG3, ATRN,
SP4, DUS1L, UBQLN1, ANKRD50, UNC45B, CDH10, HAND2, MAP7, CARD18, PANX1, ZNF697, MMEL1, TERF1, COMP, EI24, EPCIP, BTC, CCR10, PRR34, SAFB, CRIPAK, SLC16A7, SNHG28, EXPH5, APAF1,
KCNJ1, LINC01191, CHPF, C2orf69, FRRS1L, ASRGL1, LINC03122, IVL, PRDM9, HSF4, SLC12A8, SNX27, ARK2C, APMAP, MS4A13, SIRT5, UBE4B, SCG5, STXBP5L, PFKM, FRA10AC1, MRPS10, ETFDH, STK32C, SEPTIN7,
SCHIP1, SNX22, TRIM25, FTO, CNBD1, PHACTR1, GGT2P, SLC18A2, C3orf80, BICRA, LINC01106, SAG, COQ2, TMCC1, PLCXD3, MACROD2, B3GNT9, CCK, ZNF862, LYRM7, NALF2, HSP90AA1, PAXIP1-DT, ACP5, EPHA7,
LOC729683, PPARG, CFAP61, C2orf15, LINC01554, AMY2A, SNAP91, NT5C3A, AKR1E2, SMCO2, GUCY1A1, COL6A2, MAN1A1, PWWP3B, CMSS1, MDH1B, ZFP82, TRHR, IQCJ, TSPYL4, TBC1D14, CCDC170, MBOAT2, UBA5, HCP5,
RNF148, INTS6L, YPEL1, SLC8A1, RAB3B, CA7, IRF5, RGL1, LRFN4, SIDT2, UBQLN2, CYB5A, CARF, FYRD1, PRLHR, LOC729887, NRTN, ARHGAP27P1, LOC100294033, KIAA0319, ETV7, DZANK1, ZDHHC3, GSK3B, CADPS2,
YY1P2, CD200, CACNA1F, ZNF250, TAF1, MYLK4, U2SURP, TAS2R1, WDFY3, EIF2S2, AGAP1, AGPS, RTN4IP1, LINC01588, AKR1C6P, DNAJB8, OR2T27, LOC400590, KCNG1, TXNDC5, IL10RA, CUBN, MINDY4, KRTAP5-9, NAG18,
GUF1, ZSWIM8, BDH1, ARMC10P1, TMEM209, PRRG2, GVINP1, AK5, PPL, AKAP11, ELP1, CFAP184, SEMA4F, MROH2A, GUSBP5, NOX5, OSBPL9, TTC3, EXOC2, PRKCE, RGS14, LOC441601, BEX1, CACNA1E, ARHGEF10,
STAT1, LZIC, HOXC11, MYH8, HPD, PACSIN1, AADACL4, NLGN1, KIF12, SEC24A, RAPGEF2, PRKAG2, LOC389199, LYPD4, TPPP, TPO, OR10A6, KCNA10, SIRPG, ZIM2, MTDH, PAFAH1B1, C3orf62, COPS3, ZFP30,
MYH15, CSDE1, EGR4, ANKRD34A, FST, DAAM1, NOP16, CDKL2, TGOLN2, ANKRD20A11P, GNRHR2, RBCK1, CXCL1, CCDC9, PDE5A, OPTN, KPNA3, ANAPC13, QSOX2, PPM1K, ASB2, RAET1E, NPEPPS, INPP4A, OIT3,
RRAGD, GLIS1, NOL9, ATP6AP2, ITPKC, NGRN, CELF3, RSPH14, DYTN, NCS1, NOCT, KIAA0930, NCAM1-AS1, EPDR1, C10orf95, FCAMR, TMEM25, GPRASP2, TRPM7, PARN, METTL6, ZNRF2, SDE2, HMCN1, OR8H3,
ELK1, VWDE, EAF1, TVP23C, HSD17B1, NGEF, ADARB1, GALNT6, IFITM10, SNAI3, NANOS2, LOC392145, CYP1B1-AS1, NLE1, NDUFB9, TARS2, PSMG1, TAF5L, CUL7, FER1L6-AS2, PPP2R2C, FKBP11, PEX1, ADCY6, ZC3H15,
USP7, ACTL7B, VPS50, KLHL21, ZXDC, CTPS1, AP2B1, PFDN2, ADAMDEC1, GLS, PUS7L, PJA2, GLYAT, LAMP3, ARSI, COL8A2, OR6V1, XPA, DNAJC15, SP2, SLC19A1, LRRC73, OR7D4, TRIM14, RPS6KA4,
RANBP3L, AKAP8L, RIMS1, SLCO3A1, LOC100288929, FRG2C, WNT11, LOC100288893, MTMR6, DENND1A, OR6N2, FMN2, SLC1A1, CCNK, GOLGA2, C4BPB, MDN1, RRBP1, ZNF425, CDRT15P3, ZNF684, DRC10, NKAPL, OR2A14, KCNH3,
LOC644135, RBM22, LINC00957, NNT, OTUD5, CASR, SYT16, LINC00260, CYSRT1, SAA2, CNST, ALKAL1, FAM131A, KLK7, ZBTB6, TM7SF3, F12, SHANK3, SCN9A, SH3BGR, ZNF804B, LOC646670, PRRT2, OSCAR, ANK1,
TUBGCP6, XPO5, SARDH, PCNT, OXCT2, EPCAM, LGALS4, VENTX, SNX19, CDC5L, ARGLU1, USP9X, FAM131C, LYSMD1, PRRC2C, MGC45800, GORAB, SRGAP2, CALN1, ZNF23, GPC5, BLTP1, VPS9D1, RASSF7, KRTAP10-1,
THUMPD3, GDPD4, MIGA1, RFX2, DSG2, NCDN, ZNF770, FGD4, SCN3A, STX12, LOC100130700, ARMC10

Low expression (418):
KRT10-AS1, ARHGEF17, FSTL3, XBP1, ZNF438, A2ML1, PALD1, DDIT3, SERPINB8, RAB32, ZMAT5, ABT1, MAPKAPK3, HSPA12B, TNFRSF14, MED11, SLC39A13, KIAA1958, BHLHE40, COPB2, NKAP, SPAG8, XYLT1, CA2, HVCN1,
ZNF469, COX8C, PDSS1, ST7-AS1, TBXAS1, CHD1L, GABPB1, GPR146, NPC2, CCNDBP1, CPPED1, GPER1, LIPA, SERF2, NBR2, LYN, APLN, NABP2, RHEX, CDH6, ECI1, CYTOR, P3H2, GSTO1, RILP,
KRT17P5, ARHGAP5-AS1, CORO1C, SPHK1, C1orf162, SPESP1, SDF2L1, SLC25A43, STOM, DECR1, PLEK, OXER1, RPS27L, PRR13P3, RBBP7, PLTP, TRAM2, G0S2, DPY19L4, RAB37, SLC16A3, GCSH, MINDY1, RGN, LAMA2,
PLXDC1, TP53I3, UBE3D, TSEN15, ST8SIA4, CNKSR3, PLA2G1B, MXRA7, FBLN5, OR7E156P, PLP2, KCNMB1, PPP1R14A, PMP22, MAST4, CIP2A, SUGCT, SMARCD2, ANKRD35, TMEM41B, DLEU1, OBSL1, TWIST1, DPEP1, ENG,
LILRP2, EMID1, SLFN12, ZNF383, TNFRSF12A, OR7E36P, RBPMS2, PLAC9, GALP, INF2, TFF3, SCARA3, PRR13, NDUFV3, ARHGAP12, ASGR1, MGC70870, RPP25L, RRAS, KDR, NFIC, GIMAP5, IRAK4, NPL, TENT5A,
PTH1R, IFI35, ITGAE, DERA, IL4R, TMEM216, MPPE1, BBS2, OR10A5, NRG1, ABCC6, TYSND1, ZNF827, SLC25A20, HMG20B, BORA, SLC39A11, IGFBP4, EFEMP2, KRTAP6-1, MTRF1L, PCBD1, SERPINB6, FES, COA4,
C3AR1, MAP3K6, LDLRAD4, DZIP1L, EFHB, HLA-DMB, ZNF662, BCAR3, SMIM3, ASB9, IGFL3, HEXA, NXPH3, CYSLTR1, ERAS, ZNF284, PLA2G7, S100A2, ABI3, INTS14, TGDS, PDE9A, ZNRF3, ARK2N, LINC01126,
PDLIM2, RAB5C, CDAN1, PCED1B, MTBP, UNC5B, BGLAP, DDX11, COMT, IRAK3, LOC646719, ANGPTL2, LPL, TICRR, SPACDR, KXD1, LTB, MORN5, ARHGAP31, H4C8, IL1B, ACAA2, HERPUD1, GLIDR, ZNF444,
SFT2D1, TMEM14EP, PIM1, METAP1D, CTC1, TAP2, TRIM22, OSER1, GPX1, TM4SF1, CTSH, RNASE6, RNF217, NAPSB, ZNF577, SMAGP, ESAM, REEP4, KRTAP19-1, POLR3G, PF4, IGSF6, LOC100132240, MYCT1, SGCE,
CTBP2P5, LOC338620, P2RY12, RBM33, RBP1, PLAAT2, VPS4B, EDN1, CMC2, ADAM7, DIPK2B, NOS1, KCNJ2, TMEM218, ZNF205-AS1, VCL, FBLN7, REPIN1, ADAP2, EPM2A, ADCY4, VAMP3, NAGA, PLOD1, CMKLR2,
SNTB1, GGT5, ST3GAL4, CCDC71, HGD, LACTB, PZP, LSM6, NXN, ZNF2, SAMSN1, MRC1, PACSIN3, SDR39U1, TMEM14C, F3, TMEM178A, CAVIN1, MRPL53, GLUL, SMIM20, GPX1P1, GGTA1P, ADIPOQ, CNOT9,
LFNG, FBXO17, PLCD1, SCARF1, KCTD20, SALL2, LY6G6C, PPBP, PTGER1, SYVN1, CCRL2, WLS, CYP20A1, LST1, PRCD, RHCG, ELMOD2, CMTM3, MYO10, SLC12A7, NLRP5, PRKD1, SASH3, POLI, VWA8,
MYO1B, KCTD14, NPAS1, WBP2, SLC46A3, IQGAP3, LRP4, AR, PMF1, SZRD1, TMEM31, LRATD1, SP6, RELL1, PROSER3, RUNX2, ITGA1, ZNF408, LAT, SMOX, NRM, GPX7, PCYT1A, LRRC39, FGFR4,
CMYA5, ALOX5AP, LOC149351, CYBA, MEGF6, CTBP2, STMP1, STXBP4, RHOG, MFAP1, RASGRP3, OR7E24, NTN1, ELAC1, LEF1, NECAP2, MKRN2, TCL1A, KLF9, TMEM38B, RTN4RL2, RUFY1, IFI6, CTNNAL1, GATB,
HMGCL, MFAP3, IL13RA1, TSN, VIT, SLC45A4, MTERF2, MYO1E, RPS11, VEGFA, IFITM4P, TRMT13, MIR1915HG, P2RX2, NEURL2, TMSB4X, SLC25A21-AS1, CRTC3, ARHGEF26, C2orf92, FANCE, INAVA, TCTN2, LINC00471, PKMYT1,
ADSS1, RUNX1, SNX9, FKBP10, SOX17, TNNI3K, CES3, IL10RB, NAT9, CASD1, LOC100288560, DCP1B, SYNDIG1L, QPRT, TICAM1, IFNGR1, LRR1, VSIG10, TMEM109, PRKX, SLC7A11, TBL2, SPSB4, SMO, TPP1,
GSDMD, ZMAT4, MKNK1, FAM47B, CAST, FAIM, SAMD15, JAM2, DPP8, ADCY7, DUSP21, PRPS2, RNF114, POP4, MAG, C1QB, SS18, CCR7

Gene set: layer II of caudal entorhinal cortex
